Levocetirizine H1-Antihistamine Action
Homo sapiens, PathWhiz, Enrichment Map gene sets

Identifier: PW060053

Genes (8):
GNAQ GNB1 GNG2 HRH1 ITPR1 NFKB1 PLCB1 PRKCB
